Relations of Homo sapiens DCANP1 in curated interaction databases, through Pathway Commons

DCANP1 interacts with BOLL (IntAct/BioGRID) [PMID 32296183]; CARNMT1 (BioGRID) [PMID 33961781]; CELSR1 (BioGRID) [PMID 33961781]; CELSR2 (BioGRID) [PMID 33961781]; CELSR3 (BioGRID) [PMID 33961781]; DCHS1 (BioGRID) [PMID 33961781]; DDX3X (IntAct) [PMID 32814053]; FAT1 (BioGRID) [PMID 33961781]; FAT3 (BioGRID) [PMID 33961781]; FAT4 (BioGRID) [PMID 33961781]; FREM2 (BioGRID) [PMID 33961781]; FZD3 (BioGRID) [PMID 33961781]; IDE (BioGRID) [PMID 33961781]; KRTAP3-3 (IntAct/BioGRID) [PMID 32296183]; MDFI (IntAct/BioGRID) [PMID 25416956, 31515488, 32296183]; NIPSNAP3A (BioGRID) [PMID 33961781]; PCDH20 (BioGRID) [PMID 33961781]; PCDHGA11 (BioGRID) [PMID 33961781].